Heartburn
Homo sapiens, Harmonizome dataset CTD Gene-Disease Associations

Link: http://ctdbase.org/detail.go?type=disease&acc=MESH:D006356
Set type: disease
Association: gene-disease associations by manual literature curation
Measurement: association by literature curation

Genes (11):
- TRPV1 (transient receptor potential cation channel subfamily V member 1)
- SLC22A2 (solute carrier family 22 member 2)
- SELL (selectin L)
- GAST (gastrin)
- MPO (myeloperoxidase)
- IL1B (interleukin 1 beta)
- TNF (tumor necrosis factor)
- IFNG (interferon gamma)
- CASP9 (caspase 9)
- MMP2 (matrix metallopeptidase 2)
- IL6 (interleukin 6)
